succinyl-CoA:3-oxo-acid CoA-transferase activity
Canis lupus familiaris, Gene Ontology annotations

Catalysis of the reaction: succinyl-CoA + a 3-oxo acid = succinate + a 3-oxo-acyl-CoA.

Identifier: GO:0008260
Synonyms: 3-oxoacid CoA-transferase activity; Succinyl-CoA:3-ketoacid-CoA transferase
Parent terms: is a CoA-transferase activity
Aspect: molecular function
Evidence codes: IBA biological aspect of ancestor; IEA electronic annotation

Genes annotated directly (1):
- OXCT1 (3-oxoacid CoA-transferase 1): enables, IEA; IBA
